Organism: Homo sapiens
Source: ChEA3 tissue library, upper GI
Content: genes co-expressed with the factor in samples of this tissue

Co-expressed genes (300):
FAM228B, MIPOL1, FBXO15, ADAMTSL3, DDHD1, RPAP2, XAF1, TMEM45A, FSIP2, ZC3H11D, NOPCHAP1, INTU, CCDC144BP, CLN5, KIAA1328, FAM241A, ADAM32, TMEM212, SZT2, CFAP54, KYNU, CCDC144A, FCRL5, CFAP69, WDPCP,
CYP46A1, C2CD3, ZNF37A, IGHVII-30-43, ZNF445, PUS7L, CYSLTR1, TTC7B, KLRD1, ATP9B, TRAPPC3L, PCDHA4, GNRHR2, TFPI, ASB3, AP002962.1, FRK, ABCC9, CFLAR, TCAF2, HLA-DQA1, GPR137C, TBC1D8B, BLOC1S6, MAB21L3,
CCDC169, SPTLC3, KPNA5, HELB, PARP15, NEDD4, CCDC122, ASTN2, SHISA9, REL, ACOT11, CHST12, SCD5, TMEM192, SYTL2, SMAD2, LINC02898, RP11-749H20.3, LCLAT1, ZNF774, RP11-124L9.2, ZSCAN30, REXO1L1P, SOD2, L2HGDH,
ERVW-1, MYO15A, ATXN3, MCF2L2, ZNF480, RP11-286N22.8, OPHN1, SULT1B1, SRD5A1, RPS6KA5, ORC4, GYG2P1, TPRXL, SCLY, SPATA6L, ZNF556, PEAK1, SAG, TPH2, SFT2D2, ZNF124, MOSPD2, POTEC, XRCC2, ARHGAP28,
NFX1, RILPL1, FAM111B, SLC35E3, ZNF37BP, HTN1, NXPE3, CFAP251, TRIM72, NAV3, CLN3, ADAMTS4, ZNF493, ZBTB8B, RP11-536C10.3, PLEKHA5, ZNF471, ACBD7, ADH4, FYB2, PGBD4, CCT4P2, MTRFR, MTO1, ZBTB8A,
AC129778.2, LPIN1, SLC9A4, ZNF224, C4BPB, EIF4E, CYP3A5, ABCA9, NXNL2, HNRNPA1P54, IBA57, ZNF891, LILRB4, MORC4, GBP4, NUGGC, SHISAL2A, CACNA1A, GOLGA8G, HERC2P5, AC009299.4, SRGAP2B, HERC2P8, CT45A8, AC073333.1,
XKR9, ZNF780A, PDE4DIP, SLFN12L, DNAJC10, PTGIR, TPTEP1, ARMC10, KIR3DX1, FTO, CDKL5, USP33, ZNF431, RP11-580J4.1, ACSM2A, INTS6, SPP2, RP11-570J4.2, ANKRD20A8P, SSH1, FCRL2, ATP10B, PSG6, ADCY2, ABRAXAS1,
ORC6, ACTR3BP2, AC131056.6, PLIN5, RP3-428A13.1, MMS22L, ZNF519, CSN2, ITK, ZAN, KCNJ15, CCL28, ZNF506, SLC25A30, AL136097.1, PCDHGA6, GJA8, NCMAP, FGF13, ZNF382, GRAMD4P3, FAM221A, MPV17L, POC1B, CCDC90B,
CCL5, YIPF4, GPALPP1, OR5A1, ORAI2, ZKSCAN3, GABRA6, WTIP, TNFRSF9, ZNF527, ALPK1, SERTAD4BP, LIPC, SSTR2, SPINK9, RHOBTB3, TOR1AIP2, TSLIG3C, KRT18P35, AP4S1, ZNF562, MDM2, LPAL2, OR13C5, CCDC62,
RP11-347C12.12, ZBTB37, ADGRE2, ZNF264, RP11-192C21.3, HINFP, EFR3B, RP11-483E23.9, NTRK3, PLA2R1, MX2, BTBD1, ZNF121, KCNE4, AC005255.6, CTD-2062F14.2, C5AR2, MGAT4C, RP11-91J3.1, RP1-140K8.2, OR5AK3P, RILPL2, COL8A1, C2orf92, DELEC1,
ZNF525, ZNF486, SNX29P2, TFDP2, ZNF100, RP11-111M22.2, RPS4XP5, FBXL18, ZNF397, FER, USP32P1, CNTNAP3B, B3GAT1, OR4N2, RBM22P6, STARD9, OPRD1, PIAS2, IQCF3, RP11-96J15.1, CCDC125, GOLGA8EP, RCC2P3, OPA3, GDPGP1,
CCND3P2, VPS13B, GSG1, LRCH3, LRRC37A, LRRC69, RP11-10O17.1, CYP4F9P, RP11-274M17.1, AP000889.1, ZNF383, CTD-3105H18.5, C15orf40, MTND3P4, AL023875.1, PAAF1, TMC2, ZNF587, RP3-340B19.5, SP100, TTC39B, DPPA4, NPM1P40, INPP5B, RP3-435K13.1

Transcription factor: ZNF280D (zinc finger protein 280D)
